# formaldehyde dehydrogenase (NAD+) activity

Organism: Homo sapiens
Source: Gene Ontology annotations
Aspect: molecular function
Evidence codes: EXP inferred from experiment; IDA direct assay; IEA electronic annotation

Catalysis of the reaction: formaldehyde + H2O + NAD+ = formate + 2 H+ + NADH.

Genes annotated directly (3):
- ALDH9A1 (aldehyde dehydrogenase 9 family member A1): enables, EXP PMID:1799975; IDA PMID:2071588; IEA
- ADH5 (alcohol dehydrogenase 5 (class III), chi polypeptide): enables, IDA PMID:8460164
- ALDH2 (aldehyde dehydrogenase 2 family member): enables, IEA

Identifier: GO:0018467
Synonyms: glutathione-independent formaldehyde dehydrogenase activity
Parent terms: is a aldehyde dehydrogenase (NAD+) activity
